Organism: Xenopus tropicalis
Source: Alliance of Genome Resources disease annotations
Evidence codes: IEA electronic annotation

Associated genes (1):
- tp63 (tumor protein p63): implicated via orthology, IEA based on Trp63 (Mmu)

Disease: bladder exstrophy
A bladder exstrophy-epispadias-cloacal exstrophy complex that is characterized by an evaginated bladder plate, epispadias and an anterior defect of the pelvis, pelvic floor and abdominal wall. The rear portion of the bladder wall (posterior vesical wall) turns outward (exstrophy) through an opening in the abdominal wall and urine is excreted through this opening.
Identifier: DOID:0080174
Synonyms: bladder extrophies; bladder extrophy; exstrophy of bladder; exstrophy of the bladder; urinary bladder exstrophy
Parent terms: is a bladder exstrophy-epispadias-cloacal exstrophy complex; is a bladder disease
